ANKS6 (Homo sapiens): relations recorded in curated interaction databases

ANKS6 interacts with AGTRAP (IntAct/BioGRID) [PMID 32296183]; ANKS3 (IntAct/BioGRID) [PMID 27173435, 33961781]; APP (BioGRID) [PMID 21244100, 21832049]; ARL13B (BioGRID) [PMID 35844135]; ARL14 (BioGRID) [PMID 35844135]; ARL15 (BioGRID) [PMID 35844135]; ARL4C (BioGRID) [PMID 35844135]; ATAD1 (IntAct/BioGRID) [PMID 27173435]; ATG9A (BioGRID) [PMID 34369648]; BCL2L2 (IntAct/BioGRID) [PMID 32296183]; BCL2L2-PABPN1 (IntAct/BioGRID) [PMID 32296183]; BET1 (IntAct/BioGRID) [PMID 32296183]; C1GALT1 (BioGRID) [PMID 32296183]; C5 (IntAct/BioGRID) [PMID 32296183]; CALM1 (BioGRID) [PMID 35271311]; CALM2 (BioGRID) [PMID 35271311]; CALM3 (BioGRID) [PMID 35271311]; CETN3 (BioGRID) [PMID 35271311]; CFTR (IntAct) [PMID 36012204]; CXADR (BioGRID) [PMID 34079125]; DCAF7 (IntAct/BioGRID) [PMID 27173435]; DDRGK1 (BioGRID) [PMID 32807901]; DDX1 (IntAct/BioGRID) [PMID 27173435]; EMD (IntAct/BioGRID) [PMID 32296183]; EMP1 (IntAct/BioGRID) [PMID 32296183].
ANKS6 interacts with ETS2 (IntAct/BioGRID) [PMID 26496610]; FGFR4 (IntAct/BioGRID) [PMID 35384245]; HIF1AN (IntAct/BioGRID) [PMID 26972000]; HRAS (BioGRID) [PMID 30639242]; IGFBP5 (IntAct/BioGRID) [PMID 32296183]; KIF11 (IntAct/BioGRID) [PMID 26496610]; KRAS (BioGRID) [PMID 34079125]; LAMTOR1 (BioGRID) [PMID 34079125]; MARCHF5 (IntAct/BioGRID) [PMID 32296183]; NEK6 (IntAct/BioGRID) [PMID 32707033]; NEK7 (IntAct/BioGRID) [PMID 27173435, 32707033, 33961781]; NEK8 (IntAct/BioGRID) [PMID 26638075, 27173435, 32707033]; PARP2 (IntAct) [PMID 21812934]; PITPNC1 (IntAct/BioGRID) [PMID 32296183]; QKI (BioGRID) [PMID 33961781]; RAB7A (BioGRID) [PMID 34432599]; RIGI (BioGRID) [PMID 32513696]; RTP2 (IntAct/BioGRID) [PMID 32296183]; SMIM1 (IntAct/BioGRID) [PMID 32296183]; STRIT1 (IntAct) [PMID 32296183]; STX7 (IntAct/BioGRID) [PMID 32296183]; TIMM10 (IntAct/BioGRID) [PMID 27173435]; TIMM29 (IntAct/BioGRID) [PMID 27173435]; TIMM9 (IntAct/BioGRID) [PMID 27173435]; TMEM120B (IntAct/BioGRID) [PMID 32296183].
ANKS6 interacts with TMEM60 (IntAct/BioGRID) [PMID 32296183]; TOP3B (BioGRID) [PMID 35748872]; TRIM25 (BioGRID) [PMID 29117863]; UFL1 (BioGRID) [PMID 32807901]; VAMP4 (IntAct/BioGRID) [PMID 32296183]; VEZT (BioGRID) [PMID 32296183]; XPO1 (BioGRID) [PMID 26673895].
ANKS6 is in a complex with INVS (CORUM) [PMID 23793029]; NEK8 (CORUM) [PMID 23793029]; NPHP3 (CORUM) [PMID 23793029].